Organism: Danio rerio
Source: Gene Ontology annotations
Aspect: molecular function
Evidence codes: IEA electronic annotation

Genes annotated directly (2):
- agtr1b: enables, IEA
- agtr1a: enables, IEA

GO term: angiotensin type II receptor activity
An angiotensin receptor activity that acts via Gi protein coupling and cGMP (NO) generation, and may also act via additional signaling mechanisms.
Identifier: GO:0004945
Parent terms: is a angiotensin receptor activity
